MTG1 (Homo sapiens): relations recorded in curated interaction databases

MTG1 interacts with AARS2 (BioGRID) [PMID 32877691]; ACAD9 (BioGRID) [PMID 32877691]; ACOT2 (BioGRID) [PMID 32877691]; AFG3L2 (BioGRID) [PMID 32877691]; APP (BioGRID) [PMID 21244100, 21832049]; ATP5PB (BioGRID) [PMID 32877691]; ATP5PF (BioGRID) [PMID 32877691]; BCS1L (BioGRID) [PMID 32877691]; BOP1 (BioGRID) [PMID 32877691]; BPNT1 (IntAct/BioGRID) [PMID 28514442]; CAMK2A (BioGRID) [PMID 33961781]; CAMK2D (IntAct/BioGRID) [PMID 28514442, 33961781]; CDC42 (BioGRID) [PMID 31871319]; COQ8B (BioGRID) [PMID 32877691]; CS (BioGRID) [PMID 32877691]; DAP3 (BioGRID) [PMID 32877691]; DLAT (BioGRID) [PMID 32877691]; DLST (BioGRID) [PMID 32877691]; DOCK8 (BioGRID) [PMID 25416956]; ECHS1 (BioGRID) [PMID 32877691]; EGFR (BioGRID) [PMID 28065597]; ELAC2 (BioGRID) [PMID 32877691]; ERICH1 (IntAct/BioGRID) [PMID 32296183]; ETFA (BioGRID) [PMID 32877691]; FASTKD2 (BioGRID) [PMID 32877691].
MTG1 interacts with FTL (BioGRID) [PMID 33961781]; GADD45GIP1 (BioGRID) [PMID 32877691]; GLS (BioGRID) [PMID 32877691]; GRPR (IntAct/BioGRID) [PMID 28514442]; GRSF1 (BioGRID) [PMID 32877691]; GTPBP10 (BioGRID) [PMID 32877691]; GTPBP3 (BioGRID) [PMID 32877691]; H2BC12L (IntAct/BioGRID) [PMID 30021884]; HCST (BioGRID) [PMID 33961781]; HNRNPDL (BioGRID) [PMID 32877691]; HSPD1 (IntAct/BioGRID) [PMID 28514442, 32877691, 33961781]; IARS2 (BioGRID) [PMID 32877691]; IBA57 (BioGRID) [PMID 32877691]; ISLR (IntAct/BioGRID) [PMID 26186194, 28514442, 33961781]; KRT37 (IntAct/BioGRID) [PMID 32296183]; LETM1 (BioGRID) [PMID 32877691]; LONP1 (BioGRID) [PMID 32877691]; LRPPRC (BioGRID) [PMID 32877691]; LRRK1 (BioGRID) [PMID 29513927]; MALSU1 (BioGRID) [PMID 32877691, 33961781]; ME2 (BioGRID) [PMID 32877691]; MMAB (BioGRID) [PMID 32877691]; MRM3 (BioGRID) [PMID 32877691]; MRPL1 (BioGRID) [PMID 32877691]; MRPL11 (BioGRID) [PMID 32877691].
MTG1 interacts with MRPL12 (IntAct/BioGRID) [PMID 28514442, 33961781]; MRPL13 (BioGRID) [PMID 32877691]; MRPL15 (BioGRID) [PMID 32877691]; MRPL16 (BioGRID) [PMID 32877691]; MRPL17 (BioGRID) [PMID 32877691]; MRPL19 (BioGRID) [PMID 32877691]; MRPL2 (BioGRID) [PMID 32877691]; MRPL23 (BioGRID) [PMID 32877691]; MRPL24 (BioGRID) [PMID 32877691]; MRPL27 (BioGRID) [PMID 32877691]; MRPL28 (BioGRID) [PMID 32877691]; MRPL3 (BioGRID) [PMID 32877691]; MRPL38 (BioGRID) [PMID 32877691]; MRPL39 (BioGRID) [PMID 32877691]; MRPL4 (BioGRID) [PMID 32877691]; MRPL41 (BioGRID) [PMID 32877691]; MRPL43 (BioGRID) [PMID 32877691]; MRPL44 (BioGRID) [PMID 32877691]; MRPL45 (BioGRID) [PMID 32877691]; MRPL46 (BioGRID) [PMID 32877691]; MRPL49 (BioGRID) [PMID 32877691]; MRPL50 (BioGRID) [PMID 32877691]; MRPL51 (BioGRID) [PMID 32877691]; MRPL52 (BioGRID) [PMID 32877691]; MRPL53 (BioGRID) [PMID 32877691].
MTG1 interacts with MRPL54 (BioGRID) [PMID 32877691]; MRPL58 (IntAct/BioGRID) [PMID 20186120]; MRPL9 (BioGRID) [PMID 32877691]; MRPS10 (BioGRID) [PMID 32877691]; MRPS16 (BioGRID) [PMID 32877691]; MRPS18B (BioGRID) [PMID 32877691]; MRPS2 (BioGRID) [PMID 32877691]; MRPS22 (BioGRID) [PMID 32877691]; MRPS23 (BioGRID) [PMID 32877691]; MRPS24 (BioGRID) [PMID 32877691]; MRPS25 (BioGRID) [PMID 32877691]; MRPS26 (BioGRID) [PMID 32877691]; MRPS27 (BioGRID) [PMID 32877691]; MRPS28 (BioGRID) [PMID 32877691]; MRPS30 (BioGRID) [PMID 32877691]; MRPS31 (BioGRID) [PMID 32877691]; MRPS33 (BioGRID) [PMID 32877691]; MRPS34 (BioGRID) [PMID 32877691]; MRPS35 (BioGRID) [PMID 32877691]; MRPS5 (BioGRID) [PMID 32877691]; MRPS6 (BioGRID) [PMID 32877691]; MRPS7 (BioGRID) [PMID 32877691]; MRPS9 (BioGRID) [PMID 32877691]; MTIF2 (BioGRID) [PMID 32877691]; MTNAP1 (BioGRID) [PMID 32877691].
MTG1 interacts with MTRES1 (BioGRID) [PMID 32877691]; MTRFR (BioGRID) [PMID 32877691]; NDUFA12 (BioGRID) [PMID 32877691]; NDUFA2 (BioGRID) [PMID 32877691]; NDUFA5 (BioGRID) [PMID 32877691]; NDUFA9 (BioGRID) [PMID 32877691]; NDUFAF2 (BioGRID) [PMID 32877691]; NDUFAF4 (BioGRID) [PMID 32877691]; NDUFS1 (BioGRID) [PMID 32877691]; NDUFS2 (BioGRID) [PMID 32877691]; NDUFS3 (BioGRID) [PMID 32877691]; NDUFS4 (BioGRID) [PMID 32877691]; NDUFS8 (BioGRID) [PMID 32877691]; NDUFV1 (BioGRID) [PMID 32877691]; NDUFV3 (BioGRID) [PMID 32877691]; NFS1 (BioGRID) [PMID 32877691]; NIFK (BioGRID) [PMID 32877691]; NT5DC2 (BioGRID) [PMID 32877691]; OAT (BioGRID) [PMID 32877691]; OGDH (BioGRID) [PMID 32877691]; PDHA1 (BioGRID) [PMID 32877691]; PDHB (BioGRID) [PMID 32877691]; PDPR (BioGRID) [PMID 32877691]; PICK1 (IntAct/BioGRID) [PMID 32296183]; PIPSL (BioGRID) [PMID 33961781].
MTG1 interacts with PMPCA (BioGRID) [PMID 32877691]; PNPT1 (BioGRID) [PMID 32877691]; POLDIP2 (BioGRID) [PMID 32877691]; POLRMT (BioGRID) [PMID 32877691]; PREPL (BioGRID) [PMID 32877691]; PRNP (IntAct/BioGRID) [PMID 18482256]; PTCD3 (BioGRID) [PMID 32877691]; RBFOX2 (BioGRID) [PMID 34133714]; RHOA (BioGRID) [PMID 31871319]; RHOC (BioGRID) [PMID 31871319]; RHOF (BioGRID) [PMID 31871319]; RHOJ (BioGRID) [PMID 31871319]; SCGB2A2 (BioGRID) [PMID 33961781]; STRN4 (BioGRID/HPRD) [PMID 16169070]; STX2 (IntAct/BioGRID) [PMID 32296183]; TACO1 (BioGRID) [PMID 32877691]; TIMM44 (BioGRID) [PMID 32877691]; TRIP13 (IntAct/BioGRID) [PMID 28514442, 33961781]; TRMT10C (BioGRID) [PMID 32877691]; TRMT61B (BioGRID) [PMID 32877691]; TSFM (BioGRID) [PMID 32877691]; UQCRFS1 (BioGRID) [PMID 33961781]; VARS2 (BioGRID) [PMID 32877691]; VWA8 (BioGRID) [PMID 32877691]; YBEY (IntAct/BioGRID) [PMID 28514442, 33961781].
MTG1 interacts with ZNRD2 (IntAct/BioGRID) [PMID 28514442, 33961781]; ZRANB1 (BioGRID) [PMID 35944360].